beta-carotene 15,15'-dioxygenase activity
Homo sapiens, Gene Ontology annotations

Catalysis of the reaction: all-trans-beta-carotene + O2 = 2 all-trans-retinal.

Identifier: GO:0003834
Parent terms: is a oxidoreductase activity, acting on single donors with incorporation of molecular oxygen, incorporation of two atoms of oxygen
Aspect: molecular function
Evidence codes: IBA biological aspect of ancestor; IDA direct assay; IEA electronic annotation; IMP mutant phenotype

Genes annotated directly (3):
- BCO1 (beta-carotene oxygenase 1): enables, IDA PMID:11401432; IMP PMID:17951468; IDA PMID:24668807; IEA; 1 more
- BCO2 (beta-carotene oxygenase 2): enables, IBA
- RPE65 (retinoid isomerohydrolase RPE65): enables, IBA
